GO term: negative regulation of receptor clustering
Species: Rattus norvegicus
Database: Gene Ontology annotations
Description: Any process that stops, prevents or reduces the frequency, rate or extent of receptor clustering.
Identifier: GO:1903910
Synonyms: down regulation of receptor clustering; down-regulation of receptor clustering; downregulation of receptor clustering
Parent terms: is a regulation of receptor clustering; is a negative regulation of protein localization to membrane
Regulates: negatively regulates receptor clustering
Child terms with annotated genes: negative regulation of skeletal muscle acetylcholine-gated channel clustering (1)
Aspect: biological process
Evidence codes: IMP mutant phenotype

Genes annotated directly (1):
- Gripap1 (GRIP1 associated protein 1): involved in, IMP PMID:10896157

Further genes annotated to more specific terms (1):
- Fzd9 (frizzled class receptor 9)
